PDP1
Homo sapiens, miEAA, miRTarBase mature

microRNAs (15):
hsa-miR-509-5p, hsa-miR-4468, hsa-miR-4494, hsa-miR-4771, hsa-miR-1273h-3p, hsa-miR-2278, hsa-miR-4418, hsa-miR-520a-5p, hsa-miR-3180-5p, hsa-miR-3158-5p, hsa-miR-2115-5p, hsa-miR-3166, hsa-miR-335-5p, hsa-miR-509-3-5p, hsa-miR-525-5p
